Organism: Homo sapiens
Source: Harmonizome dataset DISEASES Curated Gene-Disease Association Evidence Scores
Set type: disease
Association: gene-disease associations by integrating evidence from manual literature curation
Measurement: association by literature curation

Genes (8):
- SRD5A2 (steroid 5 alpha-reductase 2)
- AMH (anti-Mullerian hormone)
- LHB (luteinizing hormone subunit beta)
- CYP19A1 (cytochrome P450 family 19 subfamily A member 1)
- AMHR2 (anti-Mullerian hormone receptor type 2)
- HSD17B3 (hydroxysteroid 17-beta dehydrogenase 3)
- NR3C1 (nuclear receptor subfamily 3 group C member 1)
- AR (androgen receptor)

Gene list: sex differentiation disease
